Gene set: hsa-miR-219-5p
Species: Homo sapiens
Database: Harmonizome dataset TargetScan Predicted Nonconserved microRNA Targets
Link: http://www.targetscan.org/cgi-bin/targetscan/vert_70/targetscan.cgi?mirg=hsa-miR-219-5p
Set type: microRNA
Association: target gene-microRNA associations predicted using nonconserved miRNA seed sequences
Measurement: association by computational motif search

Genes (129):
- CDH1 (cadherin 1)
- PRG4 (proteoglycan 4)
- AKR1C2 (aldo-keto reductase family 1 member C2)
- PIK3C2G (phosphatidylinositol-4-phosphate 3-kinase catalytic subunit type 2 gamma)
- WFDC13 (WAP four-disulfide core domain 13)
- C6orf58 (chromosome 6 open reading frame 58)
- EXOC4 (exocyst complex component 4)
- TRPM7 (transient receptor potential cation channel subfamily M member 7)
- GNL3L (G protein nucleolar 3 like)
- SLCO4C1 (solute carrier organic anion transporter family member 4C1)
- ERP44 (endoplasmic reticulum protein 44)
- FASLG (Fas ligand)
- FLT1 (fms related receptor tyrosine kinase 1)
- SLC12A8 (solute carrier family 12 member 8)
- ADGRE2 (adhesion G protein-coupled receptor E2)
- PIEZO1 (piezo type mechanosensitive ion channel component 1 (Er blood group))
- COL9A1 (collagen type IX alpha 1 chain)
- SLC27A6 (solute carrier family 27 member 6)
- GREB1 (growth regulating estrogen receptor binding 1)
- PKD2 (polycystin 2, transient receptor potential cation channel)
- CXCL11 (C-X-C motif chemokine ligand 11)
- SLC46A3 (solute carrier family 46 member 3)
- GALM (galactose mutarotase)
- NPHS1 (NPHS1 adhesion molecule, nephrin)
- CD164 (CD164 molecule)
- IYD (iodotyrosine deiodinase)
- PKIG (cAMP-dependent protein kinase inhibitor gamma)
- KRTAP4-5 (keratin associated protein 4-5)
- GARIN2 (golgi associated RAB2 interactor family member 2)
- ABCA13 (ATP binding cassette subfamily A member 13)
- RELL1 (RELT like 1)
- HPS3 (HPS3 biogenesis of lysosomal organelles complex 2 subunit 1)
- TPH2 (tryptophan hydroxylase 2)
- SCG3 (secretogranin III)
- CENPA (centromere protein A)
- IFT70A (intraflagellar transport 70A)
- MMEL1 (membrane metalloendopeptidase like 1)
- SLC35E1 (solute carrier family 35 member E1)
- IFT57 (intraflagellar transport 57)
- BNIP5 (BCL2 interacting protein 5)
- ZSCAN30 (zinc finger and SCAN domain containing 30)
- ZNF561 (zinc finger protein 561)
- SSUH2 (ssu-2 homolog)
- PDE4C (phosphodiesterase 4C)
- RAB17 (RAB17, member RAS oncogene family)
- GTF2A2 (general transcription factor IIA subunit 2)
- CACNA1E (calcium voltage-gated channel subunit alpha1 E)
- IL12B (interleukin 12B)
- ZNF662 (zinc finger protein 662)
- SSPN (sarcospan)
- ZNF776 (zinc finger protein 776)
- S1PR3 (sphingosine-1-phosphate receptor 3)
- ZNF155 (zinc finger protein 155)
- DHRS7B (dehydrogenase/reductase 7B)
- TTLL2 (tubulin tyrosine ligase like 2)
- RAB6D (RAB6D, member RAS oncogene family)
- NR1I2 (nuclear receptor subfamily 1 group I member 2)
- STK16 (serine/threonine kinase 16)
- ABRAXAS1 (abraxas 1, BRCA1 A complex subunit)
- PLA2G4C (phospholipase A2 group IVC)
- PLA2G3 (phospholipase A2 group III)
- FPGT (fucose-1-phosphate guanylyltransferase)
- SPRY3 (sprouty RTK signaling antagonist 3)
- GADD45B (growth arrest and DNA damage inducible beta)
- APOBEC2 (apolipoprotein B mRNA editing enzyme catalytic subunit 2)
- PELO (pelota mRNA surveillance and ribosome rescue factor)
- KRR1 (KRR1 small subunit processome component)
- HPCAL4 (hippocalcin like 4)
- SPPL2A (signal peptide peptidase like 2A)
- MYL1 (myosin light chain 1)
- BCL11A (BCL11 transcription factor A)
- SOHLH2 (spermatogenesis and oogenesis specific basic helix-loop-helix 2)
- MMAA (metabolism of cobalamin associated A)
- HSPA4L (heat shock protein family A (Hsp70) member 4 like)
- CLDN8 (claudin 8)
- CHRNA3 (cholinergic receptor nicotinic alpha 3 subunit)
- CCDC169-SOHLH2 (CCDC169-SOHLH2 readthrough)
- ING3 (inhibitor of growth family member 3)
- RANGRF (RAN guanine nucleotide release factor)
- PCYOX1L (prenylcysteine oxidase 1 like)
- LOC200726
- MYCL (MYCL proto-oncogene, bHLH transcription factor)
- SMC4 (structural maintenance of chromosomes 4)
- LINC02906 (long independently transcribed non-coding RNA 2906)
- SLC6A19 (solute carrier family 6 member 19)
- LURAP1L (leucine rich adaptor protein 1 like)
- KLB (klotho beta)
- MEOX2 (mesenchyme homeobox 2)
- RASL10A (RAS like family 10 member A)
- CYTIP (cytohesin 1 interacting protein)
- MYOCD (myocardin)
- MBP (myelin basic protein)
- KRTAP4-12 (keratin associated protein 4-12)
- MORN4 (MORN repeat containing 4)
- NR5A2 (nuclear receptor subfamily 5 group A member 2)
- CACNG8 (calcium voltage-gated channel auxiliary subunit gamma 8)
- ADAMTS19 (ADAM metallopeptidase with thrombospondin type 1 motif 19)
- IL7 (interleukin 7)
- IL36RN (interleukin 36 receptor antagonist)
- RAB39A (RAB39A, member RAS oncogene family)
- ACOXL (acyl-CoA oxidase like)
- SCN7A (sodium voltage-gated channel alpha subunit 7)
- P2RY14 (purinergic receptor P2Y14)
- PDZD2 (PDZ domain containing 2)
- LEPR (leptin receptor)
- TRIP11 (thyroid hormone receptor interactor 11)
- ALDH3A2 (aldehyde dehydrogenase 3 family member A2)
- TBC1D25 (TBC1 domain family member 25)
- ZNF449 (zinc finger protein 449)
- TLCD3A (TLC domain containing 3A)
- SLC4A10 (solute carrier family 4 member 10)
- SYT4 (synaptotagmin 4)
- TAB2 (TGF-beta activated kinase 1 (MAP3K7) binding protein 2)
- TPM1 (tropomyosin 1)
- PRR23A (proline rich 23A)
- UPF2 (UPF2 regulator of nonsense mediated mRNA decay)
- MTAP (methylthioadenosine phosphorylase)
- PHKA1 (phosphorylase kinase regulatory subunit alpha 1)
- TM2D2 (TM2 domain containing 2)
- HHAT (hedgehog acyltransferase)
- DZIP3 (DAZ interacting zinc finger protein 3)
- C14orf180 (chromosome 14 open reading frame 180)
- MIR646HG (MIR646 host gene)
- MAK (male germ cell associated kinase)
- DIPK1B (divergent protein kinase domain 1B)
- HCAR3 (hydroxycarboxylic acid receptor 3)
- METAP2 (methionyl aminopeptidase 2)
- STEAP3 (STEAP3 metalloreductase)
- TMEM192 (transmembrane protein 192)
